Amblyopia
Homo sapiens, Human Phenotype Ontology gene annotations

Reduced visual acuity that is uncorrectable by lenses in the absence of detectable anatomic defects in the eye or visual pathways.

Identifier: HP:0000646
Synonyms: Lazy eye; Wandering eye; Wandering eyes
Parent terms: is a Reduced visual acuity

Genes with this phenotype in their diseases (126):
- CRYAA (crystallin alpha A): cataract 9 multiple types (OMIM:604219)
- FZD4 (frizzled class receptor 4): Retinopathy of prematurity (ORPHA:90050, occasional); Persistent hyperplastic primary vitreous (ORPHA:91495, occasional)
- MAP3K7 (mitogen-activated protein kinase kinase kinase 7): Frontometaphyseal dysplasia (ORPHA:1826, occasional)
- TBX1 (T-box transcription factor 1): DiGeorge syndrome (OMIM:188400)
- OGT (O-linked N-acetylglucosamine (GlcNAc) transferase): intellectual developmental disorder, X-linked 106 (OMIM:300997, 1/2)
- WARS2 (tryptophanyl tRNA synthetase 2, mitochondrial): neurodevelopmental disorder, mitochondrial, with abnormal movements and lactic acidosis, with or without seizures (OMIM:617710, 1/1); WARS2-related combined oxidative phosphorylation defect (ORPHA:572798, occasional)
- ADNP (activity dependent neuroprotector homeobox): Helsmoortel-Van der Aa syndrome (ORPHA:404448, very rare)
- DYRK1A (dual specificity tyrosine phosphorylation regulated kinase 1A): Intellectual disability syndrome due to a DYRK1A point mutation (ORPHA:464311, occasional)
- CBS (cystathionine beta-synthase): Homocystinuria due to cystathionine beta-synthase deficiency (ORPHA:394, frequent)
- TRIO (trio Rho guanine nucleotide exchange factor): Micrognathia-recurrent infections-behavioral abnormalities-mild intellectual disability syndrome (ORPHA:476126, occasional)
- TUBA1A (tubulin alpha 1a): Congenital fibrosis of extraocular muscles (ORPHA:45358, frequent)
- KIF21A (kinesin family member 21A): Congenital fibrosis of extraocular muscles (ORPHA:45358, frequent)
- HPS6 (HPS6 biogenesis of lysosomal organelles complex 2 subunit 3): Hermansky-Pudlak syndrome 6 (OMIM:614075, 2/2)
- B3GAT3 (beta-1,3-glucuronyltransferase 3): Larsen-like syndrome, B3GAT3 type (OMIM:245600)
- FEM1B (fem-1 homolog B): neurodevelopmental disorder with behavioral, ear, and skeletal abnormalities (OMIM:621263, 1/1)
- AFF4 (ALF transcription elongation factor 4): Cognitive impairment-coarse facies-heart defects-obesity-pulmonary involvement-short stature-skeletal dysplasia syndrome (ORPHA:444077, occasional)
- FLNA (filamin A): Frontometaphyseal dysplasia (ORPHA:1826, occasional)
- KAT6A (lysine acetyltransferase 6A): autosomal dominant intellectual disability-craniofacial anomalies-cardiac defects syndrome (OMIM:616268, 2/5)
- CRYGC (crystallin gamma C): cataract 2, multiple types (OMIM:604307)
- MLXIPL (MLX interacting protein like): Williams-Beuren syndrome (OMIM:194050, occasional)
- POLR3GL (RNA polymerase III subunit GL): short stature, oligodontia, dysmorphic facies, and motor delay (OMIM:619234, 1/3)
- DOT1L (DOT1 like histone lysine methyltransferase): Nil-Deshwar neurodevelopmental syndrome (OMIM:621265, 1/2)
- AP4E1 (adaptor related protein complex 4 subunit epsilon 1): hereditary spastic paraplegia 51 (OMIM:613744, 1/8); Severe intellectual disability and progressive spastic paraplegia (ORPHA:280763, very rare)
- COX7B (cytochrome c oxidase subunit 7B): Microphthalmia with linear skin defects syndrome (ORPHA:2556, occasional)
- HCCS (holocytochrome c synthase): Microphthalmia with linear skin defects syndrome (ORPHA:2556, occasional)
- UFC1 (ubiquitin-fold modifier conjugating enzyme 1): neurodevelopmental disorder with spasticity and poor growth (OMIM:618076, 1/8)
- PAX6 (paired box 6): Morning glory disc anomaly (ORPHA:35737, very frequent)
- MAFB (MAF bZIP transcription factor B): Duane retraction syndrome (ORPHA:233, occasional)
- ARHGEF2 (Rho/Rac guanine nucleotide exchange factor 2): neurodevelopmental disorder with midbrain and hindbrain malformations (OMIM:617523, 1/2)
- CHST3 (carbohydrate sulfotransferase 3): Larsen-like syndrome, B3GAT3 type (OMIM:245600)
- CLN3 (CLN3 lysosomal/endosomal transmembrane protein, battenin): retinitis pigmentosa 101 (OMIM:621548, 1/12)
- ATXN7L3 (ataxin 7 like 3): Harel-Tora neurodevelopmental syndrome (OMIM:621377, 1/6)
- XYLT2 (xylosyltransferase 2): spondylo-ocular syndrome (OMIM:605822, 1/2)
- LMBRD2 (LMBR1 domain containing 2): developmental delay with variable neurologic and brain abnormalities (OMIM:619694, 1/10)
- ESAM (endothelial cell adhesion molecule): neurodevelopmental disorder with intracranial hemorrhage, seizures, and spasticity (OMIM:620371, 2/2)
- AP4B1 (adaptor related protein complex 4 subunit beta 1): Severe intellectual disability and progressive spastic paraplegia (ORPHA:280763, very rare)
- MYOC (myocilin): Congenital glaucoma (ORPHA:98976, occasional)
- NRL (neural retina leucine zipper): enhanced S-cone syndrome 2 (OMIM:621371, 1/1)
- PHOX2A (paired like homeobox 2A): Congenital fibrosis of extraocular muscles (ORPHA:45358, frequent); fibrosis of extraocular muscles, congenital, 2 (OMIM:602078)
- AP1G1 (adaptor related protein complex 1 subunit gamma 1): Usmani-Riazuddin syndrome, autosomal dominant (OMIM:619467, 1/6)
- AHDC1 (AT-hook DNA binding motif containing 1): AHDC1-related intellectual disability - obstructive sleep apnea - mild dysmorphism syndrome (OMIM:615829, 1/1)
- EPRS1 (glutamyl-prolyl-tRNA synthetase 1): leukodystrophy, hypomyelinating, 15 (OMIM:617951, 1/4)
- SF3B2 (splicing factor 3b subunit 2): craniofacial microsomia 1 (OMIM:164210, 1/8)
- C1QBP (complement C1q binding protein): combined oxidative phosphorylation deficiency 33 (OMIM:617713, 1/4)
- DAGLA (diacylglycerol lipase alpha): benign paroxysmal tonic upgaze of childhood with ataxia (OMIM:168885, 1/9)
- TASP1 (taspase 1): Suleiman-El-Hattab syndrome (OMIM:618950, 1/4)
- KMT2D (lysine methyltransferase 2D): choanal atresia-athelia-hypothyroidism-delayed puberty-short stature syndrome (OMIM:620186, 1/9)
- GPR143 (G protein-coupled receptor 143): nystagmus 6, congenital, X-linked (OMIM:300814)
- COL11A1 (collagen type XI alpha 1 chain): Marshall syndrome (ORPHA:560, frequent)
- PTBP1 (polypyrimidine tract binding protein 1): STAD syndrome (OMIM:621495, 1/25)
- TFE3 (transcription factor binding to IGHM enhancer 3): intellectual developmental disorder, X-linked, syndromic, with pigmentary mosaicism and coarse facies (OMIM:301066, 1/2)
- FDXR (ferredoxin reductase): multiple mitochondrial dysfunctions syndrome 9B (OMIM:620887, 1/1)
- PUF60 (poly(U) binding splicing factor 60): Intellectual disability-cardiac anomalies-short stature-joint laxity syndrome (ORPHA:508498, occasional)
- COL4A1 (collagen type IV alpha 1 chain): brain small vessel disease 1 with or without ocular anomalies (OMIM:175780)
- SMCHD1 (structural maintenance of chromosomes flexible hinge domain containing 1): Hyposmia-nasal and ocular hypoplasia-hypogonadotropic hypogonadism syndrome (ORPHA:2250, frequent)
- FAM177A1 (family with sequence similarity 177 member A1): neurodevelopmental disorder with white matter abnormalities and gait disturbance (OMIM:621152, 1/6)
- H4C3 (H4 clustered histone 3): Tessadori-van Haaften neurodevelopmental syndrome 1 (OMIM:619758, 1/3)
- TMEM216 (transmembrane protein 216): retinitis pigmentosa 98 (OMIM:620996, 1/1)
- LIM2 (lens intrinsic membrane protein 2): cataract 19 multiple types (OMIM:615277, 4/4)
- NF2 (NF2, moesin-ezrin-radixin like (MERLIN) tumor suppressor): Full NF2-related schwannomatosis (ORPHA:637, occasional)
- ADAMTSL4 (ADAMTS like 4): Isolated ectopia lentis (ORPHA:1885, occasional)
- PRR12 (proline rich 12): neuroocular syndrome 1 (OMIM:619539, 1/3)
- TEK (TEK receptor tyrosine kinase): Congenital glaucoma (ORPHA:98976, occasional)
- RORA (RAR related orphan receptor A): intellectual developmental disorder with or without epilepsy or cerebellar ataxia (OMIM:618060, 1/13)
- WDR26 (WD repeat domain 26): Intellectual disability-seizures-abnormal gait-facial dysmorphism syndrome (ORPHA:513456, occasional); Skraban-Deardorff syndrome (OMIM:617616)
- FOXL2 (forkhead box L2): Blepharophimosis-ptosis-epicanthus inversus syndrome plus (ORPHA:572333, frequent)
- LTBP2 (latent transforming growth factor beta binding protein 2): Congenital glaucoma (ORPHA:98976, occasional)
- HDAC4 (histone deacetylase 4): neurodevelopmental disorder with central hypotonia and dysmorphic facies (OMIM:619797, 1/4)
- ZEB1 (zinc finger E-box binding homeobox 1): Posterior polymorphous corneal dystrophy (ORPHA:98973, occasional)
- TWIST1 (twist family bHLH transcription factor 1): Saethre-Chotzen syndrome (ORPHA:794, occasional)
- ATOH7 (atonal bHLH transcription factor 7): Persistent hyperplastic primary vitreous (ORPHA:91495, occasional)
- COL8A2 (collagen type VIII alpha 2 chain): Posterior polymorphous corneal dystrophy (ORPHA:98973, occasional)
- WAC (WW domain containing adaptor with coiled-coil): Facial dysmorphism-developmental delay-behavioral abnormalities syndrome due to 10p11.21p12.31 microdeletion (ORPHA:284169, occasional)
- COL25A1 (collagen type XXV alpha 1 chain): Congenital fibrosis of extraocular muscles (ORPHA:45358, frequent)
- HIVEP2 (HIVEP zinc finger 2): intellectual developmental disorder, autosomal dominant 43 (OMIM:616977, 1/6)
- OVOL2 (ovo like zinc finger 2): Posterior polymorphous corneal dystrophy (ORPHA:98973, occasional)
- SOBP (sine oculis binding protein homolog): impaired intellectual development, anterior maxillary protrusion, and strabismus (OMIM:613671, 1/7)
- CDC42BPB (CDC42 binding protein kinase beta): Chilton-Okur-Chung neurodevelopmental syndrome (OMIM:619841, 1/12)
- CLCN6 (Cl-/H+ antiporter 6): neuronal ceroid lipofuscinosis 15 (OMIM:619173, 1/3)
- PDZD8 (PDZ domain containing 8): intellectual developmental disorder with autism and dysmorphic facies (OMIM:620021, 1/4)
- GRHL2 (grainyhead like transcription factor 2): Posterior polymorphous corneal dystrophy (ORPHA:98973, occasional)
- NFIX (nuclear factor I X): 19p13.3 microduplication syndrome (ORPHA:447980, occasional)
- NOG (noggin): multiple synostoses syndrome 1 (OMIM:186500, 1/5)
- PITX2 (paired like homeodomain 2): ring dermoid of cornea (OMIM:180550)
- FBN1 (fibrillin 1): Isolated ectopia lentis (ORPHA:1885, occasional)
- NPHP4 (nephrocystin 4): Senior-Loken syndrome 4 (OMIM:606996)
- PRSS56 (serine protease 56): isolated microphthalmia 6 (OMIM:613517, 2/9)
- ZFX (zinc finger protein X-linked): intellectual developmental disorder, X-linked, syndromic 37 (OMIM:301118, 1/18)
- DNMBP (dynamin binding protein): cataract 48 (OMIM:618415, 4/12)
- LAMA1 (laminin subunit alpha 1): ataxia - intellectual disability - oculomotor apraxia - cerebellar cysts syndrome (OMIM:615960); Ataxia-intellectual disability-oculomotor apraxia-cerebellar cysts syndrome (ORPHA:370022, frequent)
- NR2F1 (nuclear receptor subfamily 2 group F member 1): Optic atrophy-intellectual disability syndrome (ORPHA:401777, occasional)
- SCN8A (sodium voltage-gated channel alpha subunit 8): cognitive impairment with or without cerebellar ataxia (OMIM:614306, 1/1)
- CHN1 (chimerin 1): Duane retraction syndrome (ORPHA:233, occasional); Duane retraction syndrome 2 (OMIM:604356)
- KIF11 (kinesin family member 11): Microcephaly-chorioretinopathy-lymphedema syndrome (ORPHA:2526, occasional)
- PIGN (phosphatidylinositol glycan anchor biosynthesis class N): Multiple congenital anomalies-hypotonia-seizures syndrome (ORPHA:280633, occasional); multiple congenital anomalies-hypotonia-seizures syndrome 1 (OMIM:614080)
- VWA8 (von Willebrand factor A domain containing 8): retinitis pigmentosa 97 (OMIM:620422, 2/11)
- OCRL (OCRL inositol polyphosphate-5-phosphatase): Oculocerebrorenal syndrome of Lowe (ORPHA:534, very frequent)
- NR6A1 (nuclear receptor subfamily 6 group A member 1): oculovertebral syndrome (OMIM:621277, 1/1)
- CFAP20 (cilia and flagella associated protein 20): retinitis pigmentosa 107 (OMIM:621587, 1/1)
- SALL4 (spalt like transcription factor 4): Duane retraction syndrome (ORPHA:233, occasional)
- NDUFB11 (NADH:ubiquinone oxidoreductase subunit B11): Microphthalmia with linear skin defects syndrome (ORPHA:2556, occasional)
- TUBB2B (tubulin beta 2B class IIb): Congenital fibrosis of extraocular muscles (ORPHA:45358, frequent)
- LRP5 (LDL receptor related protein 5): Retinopathy of prematurity (ORPHA:90050, occasional)
- DPP6 (dipeptidyl peptidase like 6): intellectual developmental disorder, autosomal dominant 33 (OMIM:616311, 1/6)
- MICU1 (mitochondrial calcium uptake 1): proximal myopathy with extrapyramidal signs (OMIM:615673, 1/1)
- NDP (norrin cystine knot growth factor NDP): Retinopathy of prematurity (ORPHA:90050, occasional); Persistent hyperplastic primary vitreous (ORPHA:91495, occasional)
- KCNN2 (potassium calcium-activated channel subfamily N member 2): myoclonic dystonia 34 (OMIM:619724, 1/5)
- TANGO2 (transport and golgi organization 2 homolog): Recurrent metabolic encephalomyopathic crises-rhabdomyolysis-cardiac arrhythmia-intellectual disability syndrome (ORPHA:480864, occasional)
- FGFR2 (fibroblast growth factor receptor 2): Saethre-Chotzen syndrome (ORPHA:794, occasional); Pfeiffer syndrome type 3 (ORPHA:93260, occasional); Crouzon syndrome (ORPHA:207, occasional)
- FGFR3 (fibroblast growth factor receptor 3): Saethre-Chotzen syndrome (ORPHA:794, occasional); Muenke syndrome (OMIM:602849, 20/135)
- SMO (smoothened, frizzled class receptor): Curry-Jones syndrome (OMIM:601707, 1/10)
- ELN (elastin): Williams-Beuren syndrome (OMIM:194050, occasional)
- CRYBB1 (crystallin beta B1): cataract 17 multiple types (OMIM:611544, occasional)
- H1-4 (H1.4 linker histone, cluster member): Rahman syndrome (OMIM:617537, 1/5)
- ELP4 (elongator acetyltransferase complex subunit 4): aniridia 2 (OMIM:617141, 2/5)
- CYP1B1 (cytochrome P450 family 1 subfamily B member 1): Congenital glaucoma (ORPHA:98976, occasional)
- AP4M1 (adaptor related protein complex 4 subunit mu 1): Severe intellectual disability and progressive spastic paraplegia (ORPHA:280763, very rare)
- ZMIZ1 (zinc finger MIZ-type containing 1): neurodevelopmental disorder with dysmorphic facies and distal skeletal anomalies (OMIM:618659)
- RRAS2 (RAS related 2): noonan syndrome 12 (OMIM:618624, 1/9)
- DEPDC5 (DEP domain containing 5, GATOR1 subcomplex subunit): developmental and epileptic encephalopathy 111 (OMIM:620504, 1/1)
- TUBB3 (tubulin beta 3 class III): Congenital fibrosis of extraocular muscles (ORPHA:45358, frequent); fibrosis of extraocular muscles, congenital, 3A, with or without extraocular involvement (OMIM:600638)
- VSX1 (visual system homeobox 1): Posterior polymorphous corneal dystrophy (ORPHA:98973, occasional)
- AP4S1 (adaptor related protein complex 4 subunit sigma 1): Severe intellectual disability and progressive spastic paraplegia (ORPHA:280763, very rare)
- MED25 (mediator complex subunit 25): Basel-Vanagaite-Smirin-Yosef syndrome (ORPHA:464738, occasional)
- YME1L1 (YME1 like 1 ATPase): optic atrophy 11 (OMIM:617302, 3/4)
- RIC1 (RIC1 partner of RAB6A GEF complex): Catifa syndrome (OMIM:618761, 3/8)
